Organism: Homo sapiens
Source: Enrichr library Orphanet Augmented 2021
Set type: genes associated with a disease
Resource: http://www.orphadata.org/

Genes (101):
MORC3 HERC1 ZNF429 TRAPPC11 CCSER2 ZMYM5 CNOT2 SENP7 LRRC37B ME2 GPATCH2L TDRD3 CEP350 SSBP2 TRAPPC8 CNOT6L NEK1 ZNF91 PDS5B ZC3H6 ELF2 ZNF451 MYO9A SHPRH DYM
VPS8 ZNF407 SETDB2 AGTPBP1 BBS9 KDM5A CHD9 ARIH1 BLTP3B RCOR3 CRBN APPL1 STAU2 VPS13C ZNF708 KLHL24 WDR41 DPP8 SPG11 ZNF236 ZCCHC7 SDCCAG8 PHKB VPS37A CEP68
WDR7 CENPC QTMAN HMBOX1 ZNF106 UBR1 ATAD2B BRAF ARMC8 TPP2 ELP2 SENP6 ZNF555 FBXO42 AK9 CDKAL1 BRD10 POLI METTL25 EXOC4 ATF7IP CARF FBXL4 RHOT1 PIGN
BRWD1 NBAS TBCK ARB2A VPS13B EPS15 HELZ PIK3C3 DMXL1 MBD5 TTC21B TTBK2 ZBTB44 SEC24B TBC1D5 HACE1 HOOK3 MCPH1 COG5 CCNI ABRAXAS1 SHOC2 ZNF292 MYCBP2 PCM1
TRIM13

Set: Dyggve-Melchior-Clausen disease ORPHA:239
